# Henle_descending, Kidney

Organism: Homo sapiens
Source: singleCellBase
Tissue: Kidney

Markers, PMID 30093597 (1):
SLC12A1

Papers: Single-cell transcriptomes from Human kidneys reveal the cellular identity of renal tumors
